GO term: response to linoleic acid
Species: Gallus gallus
Database: Gene Ontology annotations
Description: Any process that results in a change in state or activity of a cell or an organism (in terms of movement, secretion, enzyme production, gene expression, etc.) as a result of a linoleic acid stimulus.
Identifier: GO:0070543
Synonyms: response to linoleate
Parent terms: is a response to fatty acid
Child terms with annotated genes: cellular response to linoleic acid (1)
Aspect: biological process
Evidence codes: IDA direct assay; IEA electronic annotation

Genes annotated directly (2):
- CD36 (CD36 molecule): involved in, IEA
- EXFABP (extracellular fatty acid-binding protein): involved in, IDA PMID:12479589
